microRNA set: ACAAUAU
Species: Gallus gallus
Database: miEAA, miRBase Seed family mature

microRNAs (1):
- gga-miR-338-5p
